# Vasovist

Organism: Homo sapiens
Source: DSigDB
Evidence: text mining of abstracts

Genes named with it (1):
- CYREN (cell cycle regulator of NHEJ): PMID 23761623, 21594539, 24502282, 21901534, 21122468
